Organism: Mus musculus
Source: Enrichr library MGI Mammalian Phenotype Level 4 2024
Set type: genes associated with a phenotype
Resource: http://www.informatics.jax.org/

Genes (25):
Actn4 Arhgdia Asb4 Bcam Bdkrb2 Cfh Clu Col4a3 Col4a5 Crim1 Fas Fras1 INS Lama5 Lmx1b Mark2 Mgp Mocos Nfe2l2 Nphs2 Pja2 Rrm2b Tcf21 Vegfa Wt1

Gene list: Abnormal Glomerular Capillary Morphology MP:0011320
